Organism: Homo sapiens
Source: Probes & Drugs

Targets (11):
- L3MBTL1 (L3MBTL histone methyl-lysine binding protein 1): biochemical pActivity 4.45
- S1PR3 (sphingosine-1-phosphate receptor 3): cellular pActivity 5.42
- ATM (ATM serine/threonine kinase): biochemical pActivity 6.15
- HTR1E (5-hydroxytryptamine receptor 1E): cellular pActivity 5.6
- BLA(TEM-2): cellular pActivity 5.58
- POLB (DNA polymerase beta): biochemical pActivity 5.25
- MAPT (microtubule associated protein tau): biochemical pActivity 5.3
- MEN1 (menin 1): biochemical pActivity 6.4
- TLR9 (toll like receptor 9): cellular pActivity 5.48
- TGR: biochemical pActivity 4.3
- KMT2A (lysine methyltransferase 2A): biochemical pActivity 6.4

Compound: RDR 02308
